Transcription factor: TTG2 (AT2G37260)
Organism: Arabidopsis thaliana
Source: AGRIS AtRegNet

Confirmed direct targets, activated, PMID 17766401 (1):
- TTG2 (WRKY family transcription factor family protein)
